Organism: Mus musculus
Source: miEAA, miRTarBase mature

microRNAs (18):
mmu-miR-539-3p, mmu-miR-103-3p, mmu-miR-381-3p, mmu-miR-669f-3p, mmu-miR-329-3p, mmu-miR-466o-3p, mmu-miR-466l-3p, mmu-miR-425-5p, mmu-miR-208a-5p, mmu-miR-297a-5p, mmu-miR-340-5p, mmu-miR-3095-5p, mmu-miR-466i-3p, mmu-miR-466m-3p, mmu-miR-15a-5p, mmu-miR-466f-3p, mmu-miR-873a-5p, mmu-miR-362-3p

microRNA set: Pik3r1
